TFE3 (transcription factor binding to IGHM enhancer 3)
Homo sapiens, ChEA3 tissue library, osteoblast

Content: genes co-expressed with the factor in samples of this tissue

Co-expressed genes (300):
SCAMP2, MAP7D1, PRCC, FGD1, TMEM184B, TMEM161A, TSC22D4, ZBTB45, ZNF777, FBRS, AKT1S1, VPS37C, ATXN7L3, SCAF1, INTS15, STRN4, HNRNPUL2-BSCL2, SLC61A1, MAPKAPK2, RTL8C, MARK2, ATP13A1, MYPOP, CLPTM1, RUSF1,
AMPD2, SCAMP4, NADK, SLC35C1, PRR12, ZNF319, RFX1, GRINA, JMJD8, ATP1A1, ZNF384, ZFAND3, ZNF598, PIGT, SDF4, NUCB1, PSKH1, HM13, COL6A2, ZNF865, TBC1D13, CSNK1D, AP2A1, TTYH3, PIK3R2,
NAXD, BCAR1, ABCF3, ARF1, PIP5K1C, ZNF213, WIZ, ATN1, NPRL3, ZC3H18, RAB11B, STARD3, TSSK6, SLC35A2, TAF6, BRPF3, SPHK2, PPARD, ZNF513, CBARP, C11orf68, SIN3B, DCTD, DOLK, MLLT1,
KLC2, SYVN1, SLC4A2, MLXIP, TICAM1, UBE2Z, DPAGT1, SLC52A2, MGAT4B, REXO1, PPP6R1, MED15, SLC25A22, NCLN, IKBKG, SLC39A13, ZDHHC8, NAA60, ENTREP3, CERS2, MGRN1, EMILIN1, CUEDC1, TMEM250, SLC35H1,
MGAT1, CSNK1E, DGAT1, TEX261, CARM1, TUT1, FRS3, SETD1A, SCAMP3, ARHGEF1, SAFB, FAM222B, CHERP, PRICKLE3, BAG3, LMF2, FURIN, SHC1, C16orf46, PHC2, FOXK2, PRKCSH, CSK, STK40, RAB35,
FBRSL1, R3HDM4, SYDE1, PRAF2, TMEM115, ZNF764, USF2, PI4KB, FHIP2B, ZNF575, GAS2L1, SNAPC2, SPATA2, TAB1, BRD4, PPP1R12C, PCOLCE, AC002310.11, CDIPT, ZCCHC3, ALG3, RIPOR1, PCGF2, SYMPK, ESRRA,
LRFN3, ANKRD11, SHISA5, MOB3A, MARVELD1, SIRT6, BCL9L, RAI1, FAM234A, ZDHHC18, HIRA, CNOT3, NCK2, TNFRSF1A, BRD3, UPF1, LYPLA2, PPP1R9B, CTB-50E14.5, SLC9A1, CCDC97, IMPDH1, TESK1, GLYR1, MAN2B1,
BAHD1, DUSP7, GSK3A, ZBTB22, ZC3H3, SETD1B, AGFG2, CHID1, ARHGDIA, RELA, NCOA5, PTPN23, BCL2L2-PABPN1, KLF16, SLC10A3, MIDN, BET1L, RAVER1, ZC3H7B, KDELR1, MEF2D, EMC10, ATXN2L, OS9, FAM53A,
COLGALT1, MAPK7, OTUD5, FKRP, GGN, CTDSP1, DEXI, SLC75A1, SLC39A7, MIER2, CISH, UFSP1, POLRMT, MON1B, RHOT2, TOLLIP, GAK, DDOST, COL6A1, NRSN2, B3GALT6, VSIG10L, SRM, P3H4, GMEB2,
LRFN4, MAP3K10, CYB5R3, PPP1R3F, CASKIN2, PLPPR2, TMEM256-PLSCR3, MAU2, PHETA1, EPS15L1, BRD2, BLOC1S3, CNOT12, AC004951.5, AKT1, MAFG, MYD88, LIMK1, DHX34, PEDS1-UBE2V1, CD99, PNPLA6, PLOD3, POM121, TPD52L2,
CSNK1G2, ATP5MF-PTCD1, DNAJC11, ALG12, ANKS1A, SLC66A2, ARMC7, FAM86C1P, SLC35A4, CTSA, ATP6AP1, SOX12, CCDC9, SIGMAR1, METTL13, CTDNEP1, ISG20L2, VAV2, TEAD3, PRR14, AP3D1, RANBP10, AGAP3, WFS1, FASTK,
CLPTM1L, SRPRA, SH3BP5L, TRPV4, PLD3, ST3GAL2, SLC45A4, PRX, SPRY4, ARL8A, EIF4G1, ANKRD34A, UBALD1, SRF, RAB7A, YIPF3, AXIN1, SLC35B2, GPR137, SH3GL1, HGH1, CDC42EP1, ZNF710, MEN1, MYC
